# GOBP_CARDIAC_MUSCLE_TISSUE_REGENERATION

Organism: Mus musculus
Source: MSigDB 2026.2.Mm, GO biological process

cardiac muscle tissue regeneration

Members (6):
Abcg2, Cdkn1a, Cdkn1b, Erbb4, Gata4, Yap1

Exact source: GO:0061026
